ICMT-DT (ICMT divergent transcript)
Homo sapiens, LncTarD

Positively regulated targets (2):
- TPX2 (TPX2 microtubule nucleation factor): Esophagus squamous cell carcinoma, interact with protein;transcriptional regulation, cell autophagy(+);chemoresistance(+); PMID 32239565
- YTHDF1 (YTH N6-methyladenosine RNA binding protein F1): Lung adenocarcinoma, ceRNA(miR-1285-3p), cell proliferation(+);cell migration(+);cell invasion(+);apoptosis process(-);tumor growth(+);cell metastasis(+); PMID 34663343

Negatively regulated targets (2):
- CDKN1A (cyclin dependent kinase inhibitor 1A): Gastric cancer, cell proliferation(+);cell migration(+);cell invasion(+);cell growth(+); PMID 31217892
- CNN1 (calponin 1): Colorectal cancer, DNA methylation, cell proliferation(+);cell migration(+);cell invasion(+);angiogenesis(+);tumorigenesis(+);; PMID 33328585

Targets, other relation (1):
- EZH2 (enhancer of zeste 2 polycomb repressive complex 2 subunit): Gastric cancer, interact with protein, cell proliferation(+);cell migration(+);cell invasion(+);cell growth(+); PMID 31217892
